Organism: Drosophila melanogaster
Source: Gene Ontology annotations
Aspect: molecular function
Evidence codes: IBA biological aspect of ancestor; IEA electronic annotation; ISS sequence or structural similarity

Genes annotated directly (3):
- Srp14 (Signal recognition particle 14): enables, IEA
- Srp54k (Signal recognition particle 54k): enables, ISS; IBA
- Srp68 (Signal recognition particle 68): enables, IEA

GO term: endoplasmic reticulum signal sequence receptor activity
Binding to an endoplasmic reticulum signal peptide, a short stretch of amino acids found in a protein that acts as a signal to localize the protein to the endoplasmic reticulum.
Identifier: GO:0030942
Synonyms: ER signal peptide binding
Parent terms: is a signal sequence receptor activity
